# TEAD3 (TEA domain transcription factor 3)

Organism: Homo sapiens
Source: TransmiR v3, ChIP-seq

Level 1: binding at a predicted promoter (245):
hsa-mir-526a-2, hsa-mir-4999, hsa-mir-670, hsa-mir-4755, hsa-mir-4793, hsa-mir-6853, hsa-mir-1184-1, hsa-mir-6784, hsa-mir-6728, hsa-mir-6757, hsa-mir-10527, hsa-mir-4757, hsa-mir-3191, hsa-mir-5088, hsa-mir-125b-1, hsa-mir-548al, hsa-mir-1343, hsa-mir-12130, hsa-mir-6787, hsa-mir-6825, hsa-mir-381, hsa-mir-6737, hsa-mir-4667, hsa-mir-618, hsa-mir-661,
hsa-mir-7-3, hsa-mir-12119, hsa-mir-4442, hsa-mir-330, hsa-mir-4429, hsa-mir-1234, hsa-mir-4479, hsa-mir-4520-2, hsa-mir-107, hsa-mir-6796, hsa-mir-889, hsa-mir-196a-1, hsa-mir-3158-2, hsa-mir-23b, hsa-mir-6745, hsa-mir-4530, hsa-mir-487b, hsa-mir-5690, hsa-mir-595, hsa-mir-516b-2, hsa-mir-3913-2, hsa-mir-153-2, hsa-mir-3180-2, hsa-mir-3184, hsa-mir-6073,
hsa-mir-11401, hsa-mir-3664, hsa-mir-770, hsa-mir-539, hsa-mir-938, hsa-mir-499b, hsa-mir-568, hsa-mir-548f-3, hsa-mir-4472-2, hsa-mir-1181, hsa-mir-6730, hsa-mir-3138, hsa-mir-4796, hsa-mir-33b, hsa-mir-181a-2, hsa-mir-3180-3, hsa-mir-6775, hsa-mir-6864, hsa-mir-3921, hsa-mir-4712, hsa-mir-760, hsa-mir-5093, hsa-mir-6773, hsa-mir-3195, hsa-mir-4660,
hsa-mir-4678, hsa-mir-632, hsa-mir-197, hsa-mir-3148, hsa-mir-5004, hsa-mir-1258, hsa-mir-373, hsa-mir-12122, hsa-mir-6744, hsa-mir-335, hsa-mir-655, hsa-mir-6865, hsa-mir-1185-1, hsa-mir-10523, hsa-mir-29c, hsa-mir-6859-2, hsa-mir-30a, hsa-mir-6886, hsa-mir-93, hsa-mir-4751, hsa-mir-6770-2, hsa-mir-1243, hsa-mir-3155a, hsa-mir-5704, hsa-mir-7976,
hsa-mir-129-2, hsa-mir-544a, hsa-mir-8072, hsa-mir-4676, hsa-mir-371b, hsa-let-7a-2, hsa-mir-10398, hsa-mir-12115, hsa-mir-8082, hsa-mir-1271, hsa-mir-29b-2, hsa-mir-551a, hsa-mir-6080, hsa-mir-3124, hsa-mir-6799, hsa-mir-3605, hsa-mir-5194, hsa-mir-100, hsa-mir-5692c-2, hsa-mir-6777, hsa-mir-5703, hsa-mir-2467, hsa-mir-4258, hsa-mir-26a-2, hsa-mir-6797,
hsa-mir-4726, hsa-mir-608, hsa-mir-4633, hsa-mir-6789, hsa-mir-5187, hsa-mir-548aw, hsa-mir-6505, hsa-mir-635, hsa-mir-3688-2, hsa-mir-340, hsa-mir-3613, hsa-mir-5192, hsa-mir-12127, hsa-mir-6753, hsa-mir-8075, hsa-mir-1302-3, hsa-mir-6510, hsa-mir-9718, hsa-mir-12128, hsa-mir-3145, hsa-mir-372, hsa-mir-1302-10, hsa-mir-4729, hsa-mir-1227, hsa-mir-4784,
hsa-mir-564, hsa-mir-371a, hsa-mir-4761, hsa-mir-4745, hsa-mir-759, hsa-mir-6872, hsa-mir-486-1, hsa-mir-9898, hsa-mir-101-2, hsa-mir-9-3, hsa-mir-25, hsa-mir-365a, hsa-mir-422a, hsa-mir-153-1, hsa-mir-4638, hsa-mir-193b, hsa-mir-15a, hsa-mir-3198-2, hsa-mir-16-2, hsa-mir-4738, hsa-mir-583, hsa-mir-106b, hsa-mir-6511a-2, hsa-mir-6842, hsa-mir-885,
hsa-mir-1185-2, hsa-mir-604, hsa-mir-3164, hsa-mir-4522, hsa-mir-7-1, hsa-mir-1538, hsa-mir-15b, hsa-mir-5708, hsa-mir-10526, hsa-mir-7108, hsa-mir-7850, hsa-mir-4449, hsa-mir-5696, hsa-mir-26a-1, hsa-mir-4441, hsa-mir-6814, hsa-mir-4742, hsa-mir-606, hsa-mir-3663, hsa-mir-1256, hsa-mir-3163, hsa-mir-4696, hsa-mir-9986, hsa-mir-1301, hsa-mir-8076,
hsa-mir-626, hsa-mir-4440, hsa-mir-6823, hsa-mir-6081, hsa-mir-4256, hsa-mir-3180-4, hsa-mir-7161, hsa-mir-3680-2, hsa-mir-1843, hsa-mir-326, hsa-mir-128-1, hsa-mir-3913-1, hsa-mir-12136, hsa-mir-3150b, hsa-mir-3926-2, hsa-mir-4716, hsa-mir-6810, hsa-mir-6772, hsa-mir-26b, hsa-mir-455, hsa-mir-27b, hsa-mir-6889, hsa-mir-3122, hsa-mir-10393, hsa-mir-4477a,
hsa-mir-16-1, hsa-mir-629, hsa-mir-1284, hsa-mir-4437, hsa-mir-6880, hsa-mir-11399, hsa-mir-6883, hsa-mir-1200, hsa-mir-548v, hsa-mir-181b-2, hsa-mir-3622b, hsa-mir-12121, hsa-mir-7107, hsa-mir-4746, hsa-mir-24-1, hsa-mir-3193, hsa-mir-617, hsa-mir-616, hsa-mir-6076, hsa-mir-6072

Level 2: binding at a promoter supported by high-throughput data (271):
hsa-mir-3607 hsa-mir-30d hsa-mir-28 hsa-mir-1233-2 hsa-mir-5091 hsa-mir-5591 hsa-mir-4448 hsa-mir-6816 hsa-mir-4651 hsa-mir-4511 hsa-mir-4785 hsa-mir-548a-3 hsa-mir-6862-1 hsa-mir-3912 hsa-mir-3662 hsa-mir-1914 hsa-mir-1255b-2 hsa-mir-4438 hsa-mir-6084 hsa-mir-664b hsa-mir-3146 hsa-mir-3064 hsa-mir-3128 hsa-mir-591 hsa-mir-3157
hsa-mir-4512 hsa-mir-7110 hsa-mir-320b-2 hsa-mir-5692b hsa-mir-548o-2 hsa-mir-484 hsa-mir-6844 hsa-mir-454 hsa-mir-324 hsa-mir-6511b-2 hsa-mir-6735 hsa-mir-3130-2 hsa-mir-6516 hsa-mir-4642 hsa-mir-6855 hsa-mir-548e hsa-mir-5687 hsa-mir-6070 hsa-mir-4777 hsa-mir-4435-2 hsa-mir-562 hsa-mir-1277 hsa-mir-1233-1 hsa-mir-1254-1 hsa-mir-6806
hsa-mir-6758 hsa-mir-4730 hsa-mir-4515 hsa-mir-1180 hsa-mir-192 hsa-mir-6780b hsa-mir-4680 hsa-mir-586 hsa-mir-548aa-2 hsa-mir-6802 hsa-mir-3938 hsa-mir-1293 hsa-mir-4782 hsa-mir-1248 hsa-mir-7111 hsa-mir-4451 hsa-mir-3677 hsa-mir-6125 hsa-mir-1253 hsa-mir-4306 hsa-mir-6752 hsa-mir-544b hsa-mir-4804 hsa-mir-3136 hsa-mir-1303
hsa-mir-3160-1 hsa-mir-4720 hsa-mir-3942 hsa-mir-555 hsa-mir-499a hsa-mir-6862-2 hsa-mir-140 hsa-mir-4727 hsa-mir-6866 hsa-mir-548l hsa-mir-1226 hsa-mir-6515 hsa-mir-4470 hsa-mir-6847 hsa-mir-558 hsa-mir-6786 hsa-mir-6832 hsa-mir-1296 hsa-mir-194-2 hsa-mir-548bb hsa-mir-4504 hsa-mir-647 hsa-mir-584 hsa-mir-3179-1 hsa-mir-4263
hsa-mir-4644 hsa-mir-578 hsa-mir-6812 hsa-mir-4779 hsa-mir-5193 hsa-mir-1285-1 hsa-mir-3692 hsa-mir-6780a hsa-mir-3651 hsa-mir-6809 hsa-mir-4444-1 hsa-mir-1278 hsa-mir-937 hsa-mir-4489 hsa-mir-644a hsa-mir-1292 hsa-mir-6506 hsa-mir-6512 hsa-mir-5047 hsa-mir-4657 hsa-mir-4744 hsa-mir-579 hsa-mir-3179-4 hsa-mir-3181 hsa-mir-4672
hsa-mir-7109 hsa-mir-6877 hsa-mir-6854 hsa-mir-877 hsa-mir-744 hsa-mir-3140 hsa-mir-4723 hsa-mir-2278 hsa-mir-1287 hsa-mir-3162 hsa-mir-3684 hsa-mir-6843 hsa-mir-1302-4 hsa-mir-33a hsa-mir-4771-2 hsa-mir-1322 hsa-mir-103a-1 hsa-mir-6868 hsa-mir-4300 hsa-mir-1306 hsa-mir-186 hsa-mir-3654 hsa-mir-4646 hsa-mir-301a hsa-mir-1236
hsa-mir-4781 hsa-mir-1288 hsa-mir-939 hsa-mir-30c-1 hsa-mir-933 hsa-mir-6859-3 hsa-mir-4519 hsa-mir-762 hsa-mir-1915 hsa-mir-4774 hsa-mir-4485 hsa-mir-6755 hsa-mir-208b hsa-mir-550a-1 hsa-mir-4434 hsa-mir-3115 hsa-mir-6850 hsa-mir-6761 hsa-mir-5706 hsa-mir-548ar hsa-mir-624 hsa-mir-6851 hsa-mir-548d-1 hsa-mir-3199-2 hsa-mir-4699
hsa-mir-6839 hsa-mir-6733 hsa-mir-103a-2 hsa-mir-8086 hsa-mir-6878 hsa-mir-3189 hsa-mir-589 hsa-mir-3153 hsa-mir-4503 hsa-mir-6805 hsa-mir-548u hsa-mir-943 hsa-mir-4728 hsa-mir-6770-3 hsa-mir-4707 hsa-mir-4765 hsa-mir-6748 hsa-mir-6804 hsa-mir-30b hsa-mir-3150a hsa-mir-3144 hsa-mir-423 hsa-mir-6807 hsa-mir-1908 hsa-mir-375
hsa-mir-6848 hsa-mir-6759 hsa-let-7i hsa-mir-6803 hsa-mir-6501 hsa-mir-2277 hsa-mir-640 hsa-mir-6729 hsa-mir-6514 hsa-mir-1307 hsa-mir-3611 hsa-mir-628 hsa-mir-643 hsa-mir-1539 hsa-mir-597 hsa-mir-603 hsa-mir-30e hsa-mir-4658 hsa-mir-1286 hsa-mir-6766 hsa-mir-4435-1 hsa-mir-4775 hsa-mir-2909 hsa-mir-361 hsa-mir-6783
hsa-mir-5697 hsa-mir-625 hsa-mir-5000 hsa-mir-6849 hsa-mir-5001 hsa-mir-664a hsa-mir-95 hsa-mir-4523 hsa-mir-636 hsa-mir-6837 hsa-mir-3192 hsa-mir-6800 hsa-mir-6861 hsa-mir-1273c hsa-mir-3618 hsa-mir-940 hsa-mir-4506 hsa-let-7d hsa-mir-5009 hsa-mir-6781 hsa-mir-5094 hsa-mir-922 hsa-let-7a-1 hsa-mir-6840 hsa-mir-4786
hsa-mir-21 hsa-mir-6884 hsa-mir-588 hsa-mir-4517 hsa-mir-5584 hsa-mir-4663 hsa-mir-4709 hsa-mir-130a hsa-mir-4721 hsa-mir-6827 hsa-mir-580 hsa-mir-769 hsa-mir-4647 hsa-mir-3680-1 hsa-mir-4453 hsa-mir-5089 hsa-mir-6817 hsa-mir-4741 hsa-mir-630 hsa-let-7f-1 hsa-mir-4706
